# bones

Organism: Homo sapiens
Source: Harmonizome dataset GeneRIF Biological Term Annotations
Set type: biological term
Association: gene-biological term associations from literature-supported statements describing functions of genes
Measurement: association by literature curation

The hard form of connective tissue that constitutes the majority of the skeleton of most vertebrates; it consists of an organic component (the cells and matrix) and an inorganic, or mineral, component; the matrix contains a framework of collagenous fibers and is impregnated with the mineral component, chiefly calcium phosphate (85 per cent) and calcium carbonate (10 per cent), which imparts the quality of rigidity to bone. (BRENDA Tissue and Enzyme Source Ontology, BTO_0000140)

Genes (20):
CYP21A2 CYP26B1 EDN1 FAM20C FGF23 HIF1A IL11 LGALS7 NAMPT NPR2 PITX1 POSTN S100B SDC1 TGFB1 TGFBR2 TNFRSF11B TNFSF11 TSHR VEGFA
